Organism: Mus musculus
Source: Rat Genome Database disease ontology annotations
Evidence codes: IMP mutant phenotype; ISO sequence orthology

Genes annotated directly (5):
- Ctsb (cathepsin B): IMP PMID:19640986
- Ctsl (cathepsin L): IMP PMID:19640986
- Ctss (cathepsin S): IMP PMID:19640986
- Igf2r (insulin-like growth factor 2 receptor): resistance, ISO PMID:15333144
- Stat1 (signal transducer and activator of transcription 1): IMP PMID:17849321

Further genes annotated to more specific terms (3):
Mavs, Muc2, Pml

Disease: Reoviridae Infections
Infections produced by reoviruses, general or unspecified.
Identifier: DOID:9006487
Synonyms: Reoviridae Infection; Reoviridae infectious disease; Reovirus Infection; Reovirus Infections
Parent terms: is a RNA Virus Infections
Child terms with annotated genes: Rotavirus Infections (3)
